Organism: Homo sapiens
Source: Harmonizome dataset CTD Gene-Chemical Interactions
Set type: chemical
Association: gene-chemical associations by manual literature curation
Measurement: association by literature curation

Genes (17):
- PARP1 (poly(ADP-ribose) polymerase 1)
- PPP1CA (protein phosphatase 1 catalytic subunit alpha)
- SLC25A10 (solute carrier family 25 member 10)
- CASP9 (caspase 9)
- BCL2 (BCL2 apoptosis regulator)
- JUN (Jun proto-oncogene, AP-1 transcription factor subunit)
- DLD (dihydrolipoamide dehydrogenase)
- APAF1 (apoptotic peptidase activating factor 1)
- RELA (RELA proto-oncogene, NF-kB subunit)
- BAX (BCL2 associated X, apoptosis regulator)
- GSR (glutathione-disulfide reductase)
- TP53 (tumor protein p53)
- CCND1 (cyclin D1)
- CDK6 (cyclin dependent kinase 6)
- CDK4 (cyclin dependent kinase 4)
- RB1 (RB transcriptional corepressor 1)
- CDKN2A (cyclin dependent kinase inhibitor 2A)

Gene set: S-(1,2-dichlorovinyl)cysteine
Link: http://ctdbase.org/detail.go?type=chem&acc=C039961
